Organism: Homo sapiens
Source: ChEA3 tissue library, skin
Content: genes co-expressed with the factor in samples of this tissue

Co-expressed genes (300):
RP11-152F13.10, NDUFS5P1, PPP1CB, RP11-64C12.7, CYCSP29, RP5-905H7.7, CTB-49A3.1, KRT8P15, ZNF72BP, RP11-362A1.2, ZNF833P, PCNPP5, ZC3H12B, RP11-46D6.5, CASP3P1, CARMIL1, EEF1AKMT3, GIP, CAMK2D, HOGA1, OMD, RP11-1148O4.1, GLRA3, ZNF863P, CTD-2138O14.1,
MTCO3P40, CRYBA4, RPL10P15, RP11-134G8.2, RP11-344P13.3, ARF6, CSNK1A1, MIMS1, RP11-114M5.1, RP5-1000K24.2, MTCO3P1, ACTN4P2, STRN3, RAP2B, NCOR1P2, ZPBP2, POLI, RPE, AC005189.6, SRGAP2C, MBIP, RP11-288C17.3, RP11-707M1.1, BECN2, TLK1,
PTEN, SHOC2, CACNB2, ZFAND6, RP11-142L1.3, ATP6V0E1P2, NEIL2, SPCS1, AF001550.9, RP11-331F4.1, CBR4, TRA2A, DNAJC16, RP11-316M21.9, PRPF39, SAR1A, TMEM116, THSD7A, UBE2B, TMBIM4, AC006042.8, LEPROT, RAB21, TMEM144, EFCAB6,
TMEM14A, BET1, RPL31P41, RP11-560A7.1, ADHFE1, TRAPPC2, ALDH6A1, SUMO1, MPIG6B, RP11-561O4.1, PP2D1, EIF4A2P2, SPAG16, RPL17P17, NRXN3, TBL1XR1, HARBI1, NACA3P, RP11-793H13.12, CAPZA2, UQCRBP2, MARCKS, PRRG1, ADSS1, PIGM,
EIF4E, MRPS36P1, ZNF585A, USP6, FABP3P2, CTD-2290C23.1, TLR10, LSM3P5, RAB18, ANKRD29, TMEM78, PNKDP1, PPIL3, IER3IP1, FRS2, FAM153A, RPL31P59, PRELID3B, PLA2G4A, R3HDM2, THAP5, LYSMD3, RAMAC, COA5, CNTD1,
HEATR5A, CR769776.3, RPL23, IL15, RIOK2, DPYSL2, MAT2B, AC005251.3, SUMO2, ADIPOR1P1, ETFBKMT, CEP15, RP1-278E11.3, NIPSNAP3A, SLC25A14, LSM11, ZNF557, HNRNPH1, MLLT3, NPM1P48, RPS10P2, C6orf62, COX16, FBXO3, SYNJ2BP,
ZFP14, ZNF284, IRF2BP2, HOXA3, CEP44, NPM1P32, BORCS7, WIPF3, SAR1B, TFAP2C, BOLL, GPX6, NCMAP, TADA1, ATP6AP1L, PPP3CA, ZNF599, TSPYL1, CAMLG, SCAI, ZNF227, THAP1, FAM153B, ARLN, ZNF876P,
RNFT1, ANXA4, MTCO3P29, RP11-648O15.1, AK7, ZC2HC1A, CDH7, OR51E2, LCLAT1, CYP26C1, MOBP, TMX3, C1orf52, BCL2L15, OBI1, SMIM14, SLC38A6, SLC39A11, UVSSA, CH507-9B2.9, CENPL, MINDY3, PTCHD1, NHLRC3, ARPIN,
ART4, RP4-620F22.3, CAPZA1, WBP2NL, CTD-2542C24.2, CTD-2248H3.1, ZSCAN5B, ZFAND1, NACA4P, EXOC3L2, RP11-175B9.2, AC002310.17, PCNP, ZNF660, GABARAPL2, SMARCAD1, SLC35A1, CFAP68, TMEM41B, RBM45, LILRA2, IMPA1, RP11-390M11.1, MEAF6, RP11-290L7.5,
BEND2, RAB1A, MYT1L, EIF4EP1, HAUS4P1, TCAM1P, PIGP, RP11-807C20.2, TMEM267, THUMPD1, LEPROTL1, VBP1, ZFHX4, CCDC62, PAN3, RBMS3, STMP1, PDCL3P7, CYP3A43, USP32P2, CIBAR1P2, ZNF677, TRIM58, ATL3, EVI5,
PCNPP4, G6PC1, C1orf167, TOB1, SNX5P1, NDUFA5, PIGK, INO80D, CIROZ, TMEM106B, CHP1, SBSPON, ZNF681, PRKG2, TMEM263, DGKB, GET1, TMEM128, CRYZL1, UTP15, RP11-80I15.1, NFYB, CTD-2287O16.1, TMEM209, RP11-804M7.1,
PGC, STXBP3, RAB33B, RP11-44F14.1, TRIQK, NPM1P49, FAM186A, RIMS2, CA13, KCNE1, TBC1D15, YPEL5, TMPRSS11BNL, NPM1P30, PSMD5, NAMPTP1, BTBD10, PCMTD1, RWDD2B, EIF2S3, LDHAL6CP, STAC, MMD, KLHDC2, CTTN

Transcription factor: ZNF709 (zinc finger protein 709)
